Gene set: Rheumatoid arthritis biological targets list
Species: Homo sapiens
Database: Enrichr library Enrichr Users Contributed Lists 2020
Set type: gene lists contributed by users
Resource: https://maayanlab.cloud/Enrichr

Genes (319):
AAK1, ABCB1, ABCC1, ABCC2, ABCG2, ABCG5, ABCG8, ABL1, ADAM17, ADAMTS4, AKR1B1, AKR1B10, AKR1B15, ALOX5, ALPL, ANKH, APCS, APOB, APOE, ATIC, BACH2, BLK, BTK, C1QA, C1QB,
C1QC, C2, C4A, C4B, C4B_2, C5, C5AR1, C6, C8B, CA1, CA2, CAMKK2, CASP1, CASP3, CASP8, CAST, CCL18, CCL2, CCL21, CCL3, CCL3L1, CCL3L3, CCR1, CCR2, CCR5,
CCR6, CD19, CD244, CD3E, CD4, CD80, CD86, CDCP1, CDK4, CDK6, CDKN1A, CIITA, CISH, CNR1, COPA, CR1, CR1L, CRLF2, CSF2, CSF2RA, CSF2RB, CSK, CTLA4, CXCR1, CXCR2,
DDX41, DEF6, DEK, DHFR, DHFR2, EBP, EEF1A1, EEF1A1P5, ESRRA, ETS1, F13A1, F2, F2RL1, F5, F8, FASLG, FBN2, FCGR2A, FCGR2B, FCGR2C, FCGR3A, FCGR3B, FCRL3, FCRL5, FER,
FGA, FGB, FGG, FN1, FOXO3, FRK, FYN, G6PD, GAK, GOLGB1, GP5, HCK, HFE, HGF, HLA-DQA1, HLA-DQA2, HLA-DQB1, HLA-DQB2, HLA-DRB1, HLA-DRB3, HLA-DRB4, HLA-DRB5, HMGCR, HRG, HRH1,
HSP90B1, HSP90B2P, HSPD1, HTT, ICOS, IFNG, IFNGR1, IGKV3-11, IGKV3-15, IGKV3-20, IGKV3-7, IGKV3D-11, IGKV3D-15, IGKV3D-20, IGKV3D-7, IGKV3OR2-268, IKBKG, IL10, IL12A, IL12B, IL15, IL17A, IL17B, IL17RA, IL17RB,
IL17RC, IL17RE, IL18, IL1A, IL1B, IL1R1, IL1R2, IL1RN, IL21, IL23A, IL23R, IL2RA, IL2RG, IL3, IL33R, IL6, IL6R, IL6ST, IRF1, IRF2, IRF5, ITGA1, ITGA2B, ITGA4, ITGA5,
ITGB3, ITK, ITPR3, JAK1, JAK2, JAK3, JUN, KLRC1, KLRC2, KLRC4, KLRD1, LCK, LILRA1, LILRA2, LILRA3, LILRA4, LILRA6, LILRB1, LILRB2, LILRB5, LRBA, LRRK2, LTA, LTBR, LYN,
MAFB, MAP3K2, MAP3K8, MAPK11, MAPK12, MAPK13, MAPK14, MAPK9, MAPKAPK2, MATN1, MATN3, MBL2, MCL1, MERTK, MMACHC, MMP1, MMP10, MMP13, MMP14, MMP17, MMP2, MMP25, MMP3, MMP7, MMP8,
MMP9, MOB3B, MR1, MS4A1, MT-CO1, MT-CO2, MTHFR, MTR, MYD88, NCF1, NCF1B, NCF1C, NFKB1, NFKB2, NLRC4, NLRP3, NOS3, NR3C1, NT5E, OSM, P2RX7, PADI4, PDE4A, PDE4D, PDGFRA,
PECAM1, PIK3CD, PIK3CG, PIK3R1, PLA2G1B, PLA2G2A, PLA2G4A, PNP, PON1, PPARA, PPP1CC, PRKCD, PRKCQ, PROZ, PSMB8, PTGS1, PTGS2, PTPN12, PTPN2, PTPN22, PTPRC, RC3H1, REL, RELA, S100A8,
S100A9, S1PR1, SERPINH1, SH2B3, SLAMF1, SMURF1, SP110, SPP1, SQSTM1, SSB, STAT1, STAT4, SYK, TBP, TF, TFR2, TGFB1, THBS2, TLR2, TLR4, TLR9, TNF, TNFAIP3, TNFRSF14, TNFRSF1A,
TNFRSF1B, TNFRSF25, TNFSF10, TNFSF11, TNFSF13, TNFSF13B, TRAF1, TRAF3IP2, TRAT1, TRNT1, TRPC1, TWIST1, TXK, TYMS, TYRO3, VEGFA, YWHAH, ZAP70, ZFP36
